# Flattening of the talar dome

Organism: Homo sapiens
Source: Human Phenotype Ontology gene annotations

Genes with this phenotype in their diseases (1):
- PHEX (phosphate regulating endopeptidase X-linked): X-linked dominant hypophosphatemic rickets (OMIM:307800); X-linked hypophosphatemia (ORPHA:89936, frequent)

Identifier: HP:0008144
Parent terms: is a Abnormality of the tarsal bones
